Factor: Tfap2a (transcription factor AP-2, alpha)
Species: Mus musculus
Database: ChIP-Atlas target genes
Method: ChIP-seq peaks within 1 kb of the transcription start site, averaged over public experiments; at most 1,000 genes are listed

Genes ranked by mean peak score (1000):
Marchf8 C2cd5 Pabpc4 Ing5 Ark2n Gins2 Serpini1 Pdcd10 Hdac4 Fmc1 Pld2 Rragc Bambi Sec24a Invs Erp44 Nedd8 Gmpr2 Jpt1 Sdhc Mpz Pgm2l1 Sde2 Ice2 Cdkl2
Prdm10 Phf5a Aco2 Slc38a10 Pds5b Ubxn8 Cblc Rcan1 Msantd2 Serpine1 Zfp963 Kctd6 Morf4l1 Txlna Tbpl1 Dpagt1 Hilpda Csrnp1 Slitrk5 Ppp1r12b Stag1 Fdxacb1 Cfap68 Taf9 Rad17
Ak6 P3h1 AU022252 Neurl4 2810408A11Rik Septin2 Hdlbp Diaph3 Endov Tsga10 Hps6 Cops8 Urgcp Nfkbiz Hk2 Trmt1l Swt1 Ist1 Cdk13 Ube3a Eif4e Crppa Depdc7 Tex9 Ifnar1
Cnot8 Qtman Sod1 Sumo1 Shoc2 Bbip1 Fgr Pdss1 Rock2 Slc5a6 Atraid Slc25a22 Enpp4 Dglucy Nans Lyset Moap1 Sirt4 Rnf38 Chuk Ppm1f Trim35 Pierce2 Ccpg1 Rraga
Rabgef1 Sp1 BC031181 Synrg Copg2 Zfp623 Acap1 Pakap Cfap298 Avl9 Pgd Cenpa Grn Actl6a Slc25a36 Gadd45a Park7 Ralgapa2 Cisd1 Ift56 Zfp598 Rbm4b Trim37 Rap1gds1 Htra2
Zfp553 Setd3 Ccnk Nrep Ckap5 Bcl9l Nxpe3 Tmem129 Tacc3 Zfp213 Trappc5 Mrps23 Hspa9 Adk Cdc42bpb Ccna2 Pmp22 Snap23 Adam10 Ntsr2 Rapgef3 Rab40c Napepld Tjp2 Ythdf3
Zfta Rap2a Rab33b Zfp672 Ltbr Gls Capn15 Dnajc25 Atp5mg Ankrd10 Phka1 Tln1 Creb3 Aurkaip1 Nedd1 Wiz Nme7 Blzf1 Cav2 Garre1 Trip12 Rmi1 Hnrnpk Fbxo36 Grk5
Spata1 Gng5 Nudt1 Btg3 Mydgf Rbfa Ccdc107 Pld1 Zhx3 Mtmr2 Cdc25c Zfp827 Dnpep Mtres1 Gpx1 Zyx Foxn2 Exosc8 Alg5 Tmem150a Sertad4 Mlxip Gsr Inpp1 Septin11
Trak2 Mtmr14 Zfp493 Nbn Vkorc1 Tbc1d4 Mlycd Igsf11 Rbm15 Rassf3 Ppp2r2d Mapk1ip1 Fam3c Nbeal1 Stat1 Wrnip1 Ufl1 Shroom3 Klf3 Kif20b Lrrc1 Gpr155 Tmem198 Chpf S100a3
Dnaaf9 Chka Cops3 Parm1 Tesk2 Haus6 Edf1 Kiz Pan3 Hnrnpf Nf1 Pim3 Spag9 Rnf139 Mvd Pcmt1 Lats1 Akap8 Lrrc61 Mcl1 Loxl3 Dok1 Flvcr1 Fbxo5 Mphosph8
Tctn3 Entpd1 Mageb3 Ctdspl2 Mtg1 Paqr4 Gapdh Atg16l1 Ptbp3 Relch Pign Eif4a3 Supt16 Dab2 Tmem216 Osgepl1 Zfp397 Cd164 Creld1 Bhlhe40 Slc29a2 Smurf2 Ccni 2010109A12Rik Letm1
Nup54 Mpc1 Hspb2 Cryab Map3k6 Snx3 Vwa8 Exd1 Chp1 Rnf149 Pnrc1 Skap2 Lnpep Prdx1 Ywhag Itpa Hinfp Pcmtd1 Hexa Asic3 Mpv17l Cks2 Nmt2 Kansl2 Tcea1
Atxn2l Ppp1r2 Gatad2a Sdhaf2 Cpsf7 Cox14 Cep120 Slc37a4 Zcwpw1 Mepce Cfap20 Dync2i2 Trmt2a Ranbp1 Dexi Aox1 Lonp2 Src Mtss2 Bloc1s4 Snx29 Znrf1 Ddhd2 Ap5b1 Vcpkmt
Ccnf Wdr37 Zfp28 Slc29a1 Sspn Ercc2 Cdc7 Nfib Togaram1 Klhl28 Wdsub1 Garin1b S100a8 Ggact Wipi2 Hmbs Smpd3 Zfp367 Irf2bp2 Calm3 Rab5a Agps Rab5if Ugp2 H13
Lrrk1 Ice1 Pold3 Lrrc63 Lcp1 Taf15 Morc3 Serpinb6a Ripk1 Kif1b Hspa1b Edar Tada1 Asmt Ireb2 Prkab2 Kpna6 Mtr Atxn10 Syt7 Exd2 Zfp428 Rras2 Gramd1b Prpsap1
Mov10 Nr2c1 Phactr4 Wdr53 Fbxo45 Camta2 Flcn Srsf7 Tbc1d14 Hint3 Rmnd1 Dcph1 Inpp4a Osbpl2 Maml1 Fam222b Nppb Sfxn5 Mcrs1 Ankrd50 Mrps16 Tecpr1 Ca6 Atf7 Vapb
Ccdc88a Wnk1 Crocc H4c11 Dlat Nr4a3 Cyld Prkag2 Cep350 Zkscan3 Spen Nap1l4 Pwwp3a Zfp784 Atad2b Epb41l5 Wrap73 Cbll1 Dync2i1 Zfp27 Hnrnpab Timm8b Sdhd Adamts1 Plaur
Dut Ythdc2 Rfwd3 Mvb12b Capza1 Cartpt Smim12 F2rl1 Gas7 Lmnb1 Kctd11 Hes1 Epb41l2 Med18 Ulk3 Siral2 Mogs Socs6 Dr1 Mxd4 Lims1 Phtf1 Cbl Mapre2 Cetn3
Thumpd3 Cfl1 Fads3 St3gal3 Dhx30 Shb Rell1 Slc30a5 Ccdc126 Tarbp2 Dnajb1 Napg H4c9 Ddhd1 Rcor1 Slc6a9 Tfcp2 Slc25a28 Tfdp2 Picalm Tpm1 Slc12a2 Eef2k Zfp750 Plin3
Plec Ttc14 Tmed7 Eif1a Gpat3 Crcp Minpp1 Mast3 BC005537 Incenp Rbm48 Pex1 Lrig2 Nipsnap3b Txndc9 Eif5b Atxn2 Trip11 Pard3 Mfge8 Snx12 Dnajb6 Lipe Sft2d3 Eif4h
Nudt16 Zfp143 S100a6 Pgap6 Cyth1 Nfkb2 Sgms1 Tbk1 Sec23b Dcp1a Zfp518a Otud4 Baz1b Zfp91 Lpxn Qtrt2 Ccdc191 Amotl2 Gpd1l Msrb3 Clock Cyp1b1 Tmem183a Dnmbp Srr
Smg6 Pspc1 Mis18bp1 Hspb9 2810021J22Rik Luc7l2 Kmt2a Ddb1 Plekhm1 Tax1bp3 Phkb Itfg1 Emc6 Pagr1a Magi1 Ripor1 Fhod1 Slc26a2 Drosha 6030458C11Rik Sgsm2 Tdp2 Acot13 Xylb Lgals8
H6pd Pank3 Alad Zdhhc12 Irf9 R3hcc1l Shq1 Dhrs13 Sun1 Gmds Efna1 Cdc14a Vgll4 Aspg Tmem42 Phax Fubp1 Aldh7a1 Disp2 Rest Ppat Paics Tnfrsf11b Cacfd1 Seh1l
Spop Cndp2 Ppp2cb Rnf14 Hnrnpc Eral1 Micu1 Atp8b3 Zbtb11 Tes Ddx39b Dnaja1 Hira Trio Pafah2 Oser1 Brd2 Dynlt4 Btbd19 Tgif1 Zranb1 Rsbn1 Sppl2a Chd8 Smox
Xpc Lsm3 Tut7 Tex30 Map1s Supt6 Setbp1 Sdf2 Ctnna1 Chrac1 Pak1ip1 Gamt Pomt2 Nuak1 Gstz1 Adnp 2410002F23Rik Slc72a1 Egln1 Akirin1 Nbdy Ctsl Trak1 Nceh1 Birc2
Zfp706 Xpo5 Polh Ap5s1 Hjurp A730008H23Rik Rtca Mief2 Agap3 Lrig1 Zbtb7b Bmp1 Sgk3 Lef1 Ankrd6 Telo2 Mtmr6 Mrpl40 Klf10 Msantd4 Ints14 Snrnp27 Dnajb4 Zfp275 Plaat1
Fbxl5 Trp53inp1 Kif23 Usp11 Etnk1 Ppp1r7 Pask Macrod2 Itm2c Sertad2 Rin1 Cnn3 Eed Cdh1 Osbpl1a Raf1 Pfkfb3 Sft2d1 Pkp2 Spata7 Setd2 Tmem250 Pttg1ip Usp12 Kctd15
Birc6 Oxsm Ngly1 Dusp1 Tmem53 Armh1 Vps26c Bcl7b Cdkn2b Phkg1 Poli E2f2 Mob1a Phf8 Surf6 Hunk Arl8a Cdc73 Itpr1 C2cd2 C030006K11Rik Sptssa Smad4 Thyn1 Acad8
Celsr3 Kcmf1 Ppp1r12c Pfkfb2 Cdk20 Arfip1 Uchl5 Ro60 Pet117 Kat14 Usp43 Tas1r1 Nol9 Jade3 Nipa1 Wrap53 Trp53 Sp3 Tapbp Bach1 Atosa Ddb2 Ubxn1 Cyp2u1 Pkmyt1
Slc25a13 9130008F23Rik Zbtb8a Tmem97 Sike1 Dvl1 Nfe2l2 Jpt2 Tmem170b Cnnm2 Arhgap26 Vdac3 Rigi Ints7 Dtl Mapkbp1 Cep78 Serpinh1 Sirt3 Psmd13 Hells Mpc2 Dcaf6 Prdx6 Calhm2
Rock1 Rbm41 Otud7b Alyref2 Ctsb Pde4a Ezh2 Plpp1 Emp3 Alkbh2 Samm50 Ttll1 Kat2a Dsn1 Socs1 Cd151 Actn1 Zc2hc1a Rab18 Eogt Myl12a Hoxb9 Tbrg4 Hey1 Zbtb10
Pcbp2 Syt14 Pitpnc1 Phip Cpne3 Ttyh3 Spink10 Fbxo38 Glul Gprc5a Slc16a1 Magi3 2300009A05Rik Zfand5 Odc1 Lrrc8d Aplp2 Afdn Ptcd2 Mrps27 Tgif2 Slc12a6 Oat Hdgf Smarca4
Mgat4b Txnrd1 Tinagl1 Gpsm1 Plod1 Zfp64 Slc44a1 Itpr3 Kdm5a Arf1 Bicd1 Hmgcr Afg2a Nudt6 Rnf8 Vim Tsc22d1 Smarcd2 Aco1 Fkbp1a Tet3 Atr AW549877 1700065D16Rik Amt
Map4k5 Atl1 Gemin7 Zc3h3 Tpd52 Hs6st1 Dph5 Rad18 Banp Riok1 Cage1 Stat3 Stk24 Arhgap11a Klhdc2 Gnai2 Cdhr4 Rev3l Smc5 Mospd2 Fancb Arfgap1 Trpm4 Frk Dtnbp1
Slain2 Sgta Dlc1 Canx Tcte2 Slc7a6 Trip10 Hspa8 E030030I06Rik Nr2c2 Nr1d2 Sil1 Epb41l4b Dnm1l B4galt1 Rabgap1 Mak16 Ptma Stam Snn Lgr4 Med12 Zer1 Zfp568 Tpt1
Rassf1 Btaf1 Myadm Mapk14 Rasgef1b Braf Gpn3 Fam216a Nudt9 Septin7 Cbln3 Adss Cdv3 Bod1l Cpm Zfand4 Zbtb18 Srebf1 Carm1 Zbtb26 Pip4k2c Dvl3 Ptpn22 Lrrc42 Ift25
Zfp3 Zfp622 Arhgap31 Wdr36 Fndc3a Arl4a Rpia Wbp4 Tprkb Ncoa2 Nat8f1 Map2k4 Eml1 Mrpl20 Specc1 Lmo7 Zfpl1 Cdca5 Ndst1 Dnajc14 Phf14 Coxfa4 Specc1l Ccdc38 Amdhd1
Snrpe Mcm7 Ap4m1 Terf2 Qsox2 Ergic2 Pacs2 Slk Rhbdd3 Ewsr1 Ggct Mknk1 Cep15 Usp6nl Slc9a2 Fhdc1 Sufu Slc26a8 Xpnpep3 St13 Kctd1 Akap19 Taf10 Anxa11 Rabif
Hsf2 Snx18 Dock9 Patj Dync1li2 Pigg Ss18 Rnaset2b Nfkbia Enox2 AI429214 Ptprm Dipk2a Arl4c Eci2 Washc3 Ing2 Cnot11 Zfp703 Tnk2 Cxcl5 Smim15 Ncdn AU040320 Tiprl
Tedc1 Caprin2 Lsm14b Ndufaf7 Cebpz Pigk Ubr7 Gon7 Gm20604 Sdccag8 Cep170 Abhd18 Gatd1 Mrps33 Hsd17b11 Vps4b Hoxa1 Prdm15 Zranb2 Ints6 Pdcd5 Klf15 St6gal1 Ift54 Add3
